Organism: Homo sapiens
Source: Enrichr library Rare Diseases AutoRIF ARCHS4 Predictions
Set type: genes associated with a disease
Resource: https://amp.pharm.mssm.edu/geneshot/

Genes (200):
ZSWIM8, NFE2L1, SUPT6H, MAPK8IP3, TAOK2, BCL2L2, LASP1, SH3PXD2A, PACSIN2, FBRS, PPP3R1, TIMP2, AKT1, INPPL1, TRIO, GNAI2, ZBTB4, GPR107, TLN1, PPP1R12C, NOP9, ANKRD52, SBF1, TPM4, TBC1D9B,
ACIN1, MYO1C, PRKCSH, TFE3, GPC1, PHC2, AP3D1, ACAP3, CHMP4B, FKBP10, DCAF15, PRR12, CARM1, ZC3H7B, RRBP1, DNM2, ATXN7L3, POFUT2, WDR1, SZRD1, CHPF2, TMEM259, NACC2, LENG8, BTBD2,
TTYH3, SEC61A1, PRRC2A, ADD1, DNAJC5, NIBAN2, DVL3, INTS1, SLC39A7, SELENON, KHSRP, CPSF7, MPRIP, APH1A, LAMC1, CAPNS1, USP19, ANAPC2, ZDHHC5, CTIF, ATXN2L, TMEM63B, FLII, PLCG1, MYO9B,
PLEKHM2, CLPTM1, PTPA, CD81, RAB35, SEC16A, PNPLA6, SNRNP70, ERF, PLXNB2, HDLBP, CDC42BPB, SF1, ABL1, PHRF1, SPTBN1, HDAC7, BAG6, SLC12A4, ATRN, GRINA, SBNO2, ARHGAP35, TMEM184B, MAP7D1,
BLTP2, ZYX, U2AF2, CTDSP2, PRKACA, MYH9, DGCR2, ARHGEF11, SH3BP5L, RAB5B, ATN1, CNOT12, NELFB, SCAF1, PPP6R1, HTT, PRRC2B, ARFGAP1, DNAJB2, SUN2, ISY1-RAB43, CENPB, TGOLN2, HNRNPUL1, ARHGEF17,
MRC2, GNB2, CLIP2, PBX2, SREBF2, ANXA6, PTPN23, APP, SIN3B, POLR2A, LRP1, ZMIZ2, GAK, LRP10, FLNA, KIRREL1, ARHGEF2, CLCN7, FAM168B, CAMTA2, COL16A1, PACS1, UPF1, ZNF865, MTSS2,
SDF4, NUCB1, HNRNPUL2, SPTAN1, CHD3, BCL9L, GNB1, GBF1, WDTC1, KDM5C, ACTN1, ABR, TNPO2, MLLT1, CMTR1, STRN4, MINK1, NOMO1, NCOR2, REXO1, SEPTIN9, FAM168A, MAPKAPK2, SRRM2, RAB11FIP5,
CIC, DAB2IP, ACTN4, PIP5K1C, GANAB, TLE5, MAP4, IGF2R, NEURL4, SLC4A2, INF2, CCAR2, LAMB2, NACC1, SMG5, KIF1C, ECE1, NDST1, EIF4G1, SERPINH1, RUSF1, SKI, PPP1R9B, MEGF8, MOGS

Gene list: Thanatophoric dysplasia type 2
